microRNA set: intracellular organelle (GO:0043229)
Species: Rattus norvegicus
Database: miEAA, GO Annotations indirect mature

microRNAs (10):
rno-miR-29c-3p rno-miR-29a-3p rno-miR-497-5p rno-miR-146a-5p rno-miR-128-3p rno-miR-327 rno-miR-7a-5p rno-miR-29b-3p rno-miR-298-5p rno-miR-24-3p
